Organism: Drosophila melanogaster
Source: FlyBase metabolic pathways

Pentose phosphate shunt (7):
CG8036, Pgd, Pgls, Rpe, Rpi, Taldo, Zw

Glycogen biosynthesis (5):
- AGBE (1,4-Alpha-Glucan Branching Enzyme)
- Glys (Glycogen synthase)
- Gyg (Glycogenin)
- Pgm1 (Phosphoglucose mutase 1)
- UGP (UDP-glucose pyrophosphorylase)

Chitin catabolism (12):
- Cht10 (Chitinase 10)
- Cht8 (Chitinase 8)
- Cht2 (Chitinase 2)
- Cht7 (Chitinase 7)
- Cht4 (Chitinase 4)
- Cht12 (Chitinase 12)
- Cht11 (Chitinase 11)
- Hexo2 (Hexosaminidase 2)
- Cht5 (Chitinase 5)
- Hexo1 (Hexosaminidase 1)
- Cht6 (Chitinase 6)
- Cht9 (Chitinase 9)

Glycolysis (12):
- Ald1 (Aldolase 1)
- Eno (Enolase)
- Gapdh1 (Glyceraldehyde 3 phosphate dehydrogenase 1)
- Gapdh2 (Glyceraldehyde 3 phosphate dehydrogenase 2)
- Hex-A (Hexokinase A)
- Hex-C (Hexokinase C)
- Pfk (Phosphofructokinase)
- Pgi (Phosphoglucose isomerase)
- Pgk (Phosphoglycerate kinase)
- Pglym78 (Phosphoglyceromutase 78)
- PyK (Pyruvate kinase)
- Tpi (Triose phosphate isomerase)

Nucleotide-sugar biosynthesis (30):
CG10467, CG15771, CG32444, Csas, Efr, frc, Gale, Galk, Galt, Gfat1, Gfat2, Gmd, Gmer, Gmppa, Gmppb, Gnpnat, Hex-A, Hex-C, mmy, Mpi, nac, Nagk, NANS, nst, Pgi,
Pgm1, Pmm2, sgl, UGP, Uxs

Chitin biosynthesis (2):
- Chs2 (Chitin synthase 2)
- kkv (krotzkopf verkehrt)

Gluconeogenesis (15):
Ald1, Dic1, Eno, fbp, G6P, Gapdh1, Gapdh2, Mdh1, Mdh2, MFS16, PCB, Pepck1, Pgi, Pglym78, Tpi

Fructose biosynthesis (4):
- Akr1B (Aldo-keto reductase 1B)
- CG10638 (uncharacterized protein)
- Sodh1 (Sorbitol dehydrogenase 1)
- Sodh2 (Sorbitol dehydrogenase 2)

Glycogen catabolism (3):
CG9485, Glyp, Pgm1

Trehalose catabolism (2):
Treh, Tret1-1

Trehalose biosynthesis (2):
Tps1 Tret1-1

Pathway: Carbohydrate metabolism (CARMET)
Identifier: FBgg0002134
Child terms with annotated genes: Pentose phosphate shunt (PPS) (7); Glycogen biosynthesis (GLYCB) (5); Chitin catabolism (CHITCA) (12); Glycolysis (GLYCO) (12); Nucleotide-sugar biosynthesis (NTSUB) (30); Chitin biosynthesis (CHIYBI) (2); Gluconeogenesis (GLUCO) (15); Fructose biosynthesis (FRUCBIO) (4); Glycogen catabolism (GLYCC) (3); Trehalose catabolism (TREHC) (2); Trehalose biosynthesis (TREHB) (2)
